Gonadal dysgenesis
Homo sapiens, Human Phenotype Ontology gene annotations

Gonadal dysgenesis is the name given to any of a multitude of conditions that can cause impaired development of the gonads, i.e., the testes or ovaries, or to the related phenotypic features. The term is to be avoided if possible for new annotations, and more specific terms should be chosen.

Identifier: HP:0000133
Synonyms: Mixed gonadal dysgenesis; Pure gonadal dysgenesis
Parent terms: is a Abnormal internal genitalia
Child terms with annotated genes: Gonadal dysgenesis, male (1); Gonadal dysgenesis with female appearance, male (4); Streak gonad (1)

Genes with this phenotype in their diseases (39):
- PPP2R3C (protein phosphatase 2 regulatory subunit B''gamma): gonadal dysgenesis, dysmorphic facies, retinal dystrophy, and myopathy (OMIM:618419, 4/4); XY type gonadal dysgenesis-associated anomalies syndrome (ORPHA:1770, very frequent)
- WT1 (WT1 transcription factor): Denys-Drash syndrome (OMIM:194080); Frasier syndrome (OMIM:136680, 3/3); Denys-Drash syndrome (ORPHA:220, occasional); 1 more
- HSD17B4 (hydroxysteroid 17-beta dehydrogenase 4): Perrault syndrome 1 (OMIM:233400, 2/2)
- POLR3H (RNA polymerase III subunit H): 46,XX gonadal dysgenesis (ORPHA:243, obligate)
- BMP15 (bone morphogenetic protein 15): 46,XX gonadal dysgenesis (ORPHA:243, obligate)
- PSMC3IP (PSMC3 interacting protein): 46,XX gonadal dysgenesis (ORPHA:243, obligate)
- NUP107 (nucleoporin 107): 46,XX gonadal dysgenesis (ORPHA:243, obligate)
- MSH4 (mutS homolog 4): 46,XX gonadal dysgenesis (ORPHA:243, obligate)
- DHH (desert hedgehog signaling molecule): 46,XY gonadal dysgenesis-motor and sensory neuropathy syndrome (OMIM:607080, 1/1); 46,XY gonadal dysgenesis-motor and sensory neuropathy syndrome (ORPHA:168563, very frequent)
- GTF2H5 (general transcription factor IIH subunit 5): Trichothiodystrophy (ORPHA:33364, occasional)
- AARS1 (alanyl-tRNA synthetase 1): Trichothiodystrophy (ORPHA:33364, occasional)
- FIGLA (folliculogenesis specific bHLH transcription factor): 46,XX gonadal dysgenesis (ORPHA:243, obligate)
- ZFPM2 (zinc finger protein, FOG family member 2): 46,XY sex reversal 9 (OMIM:616067, 2/2); 46,XY partial gonadal dysgenesis (ORPHA:251510, very frequent)
- MAP3K1 (mitogen-activated protein kinase kinase kinase 1): 46,XY sex reversal 6 (OMIM:613762, 13/13); 46,XY partial gonadal dysgenesis (ORPHA:251510, very frequent)
- VAMP7 (vesicle associated membrane protein 7): 46,XY partial gonadal dysgenesis (ORPHA:251510, very frequent)
- TOE1 (target of EGR1, exonuclease): Pontocerebellar hypoplasia type 7 (ORPHA:284339, occasional)
- SPIDR (scaffold protein involved in DNA repair): 46,XX gonadal dysgenesis (ORPHA:243, obligate)
- GTF2E2 (general transcription factor IIE subunit 2): Trichothiodystrophy (ORPHA:33364, occasional)
- DHX37 (DEAH-box helicase 37): 46,XY partial gonadal dysgenesis (ORPHA:251510, very frequent)
- WWOX (WW domain containing oxidoreductase): 46,XY partial gonadal dysgenesis (ORPHA:251510, very frequent)
- SRY (sex determining region Y): 46,XY sex reversal 1 (OMIM:400044); 46,XY partial gonadal dysgenesis (ORPHA:251510, very frequent)
- RNF113A (ring finger protein 113A): Trichothiodystrophy (ORPHA:33364, occasional)
- PPP1R12A (protein phosphatase 1 regulatory subunit 12A): genitourinary and/or brain malformation syndrome (OMIM:618820)
- MPLKIP (M-phase specific PLK1 interacting protein): Trichothiodystrophy (ORPHA:33364, occasional)
- CARS1 (cysteinyl-tRNA synthetase 1): Trichothiodystrophy (ORPHA:33364, occasional)
- ERCC2 (ERCC excision repair 2, TFIIH core complex helicase subunit): Trichothiodystrophy (ORPHA:33364, occasional)
- SOX9 (SRY-box transcription factor 9): 46,XY sex reversal 10 (OMIM:616425, 2/5); 46,XY partial gonadal dysgenesis (ORPHA:251510, very frequent)
- FSHR (follicle stimulating hormone receptor): 46,XX gonadal dysgenesis (ORPHA:243, obligate); ovarian dysgenesis 1 (OMIM:233300)
- NR5A1 (nuclear receptor subfamily 5 group A member 1): premature ovarian failure 7 (OMIM:612964); 46,XY sex reversal 3 (OMIM:612965); 46,XX gonadal dysgenesis (ORPHA:243, obligate); 2 more
- MRPS22 (mitochondrial ribosomal protein S22): 46,XX gonadal dysgenesis (ORPHA:243, obligate)
- TWNK (twinkle mtDNA helicase): Perrault syndrome 5 (OMIM:616138)
- TARS1 (threonyl-tRNA synthetase 1): Trichothiodystrophy (ORPHA:33364, occasional)
- RXYLT1 (ribitol xylosyltransferase 1): muscular dystrophy-dystroglycanopathy (congenital with brain and eye anomalies), type a, 10 (OMIM:615041, 5/8)
- BNC1 (basonuclin zinc finger protein 1): 46,XX gonadal dysgenesis (ORPHA:243, obligate)
- DBR1 (debranching RNA lariats 1): Trichothiodystrophy (ORPHA:33364, occasional)
- ZSWIM7 (zinc finger SWIM-type containing 7): 46,XX gonadal dysgenesis (ORPHA:243, obligate)
- NR0B1 (nuclear receptor subfamily 0 group B member 1): 46,XY partial gonadal dysgenesis (ORPHA:251510, very frequent)
- GATA4 (GATA binding protein 4): 46,XY partial gonadal dysgenesis (ORPHA:251510, very frequent)
- ERCC3 (ERCC excision repair 3, TFIIH core complex helicase subunit): Trichothiodystrophy (ORPHA:33364, occasional)

Further genes annotated to more specific terms (1):
RBSN
